Sulfate
Homo sapiens, Harmonizome dataset HMDB Metabolites of Enzymes

A sulfur oxoanion obtained by deprotonation of both OH groups of sulfuric acid. (Chemical Entities of Biological Interest Ontology, CHEBI_16189)

Link: http://www.hmdb.ca/metabolites/HMDB01448
Set type: metabolite
Association: protein-metabolite associations by manual literature curation
Measurement: association by literature curation

Genes (33):
ARSA, ARSB, ARSD, ARSL, ENPP1, ENPP3, GALNS, GNS, GSTA1, GSTA2, GSTA3, GSTA4, GSTA5, GSTM1, GSTM2, GSTM3, GSTM5, GSTO1, GSTO2, GSTP1, GSTT1, GSTT2, GSTZ1, IDS, MGST2,
MGST3, PAPSS1, PAPSS2, SLC13A4, SLC26A11, SLC26A2, STS, SUOX
